Organism: Homo sapiens
Source: Probes & Drugs

Targets (10):
- MAPK9 (mitogen-activated protein kinase 9): inhibitor; biochemical pActivity 5.9
- MAPKAPK2 (MAPK activated protein kinase 2): inhibitor; biochemical pActivity 7.42
- MAPK14 (mitogen-activated protein kinase 14): inhibitor; biochemical pActivity 7.43
- NLK (nemo like kinase): inhibitor; biochemical pActivity 5.76
- MAPK10 (mitogen-activated protein kinase 10): inhibitor; biochemical pActivity 5.81
- CSNK1A1 (casein kinase 1 alpha 1): inhibitor; biochemical pActivity 5.79
- CSNK1D (casein kinase 1 delta): inhibitor; biochemical pActivity 6.84
- CSNK1E (casein kinase 1 epsilon): inhibitor; biochemical pActivity 6.47
- PKN3 (protein kinase N3): inhibitor; biochemical pActivity 6.0
- MAPK11 (mitogen-activated protein kinase 11): inhibitor; biochemical pActivity 6.22

Compound: SB-251505
